# aggrephagy

Organism: Schizosaccharomyces pombe
Source: Gene Ontology annotations
Aspect: biological process
Evidence codes: IBA biological aspect of ancestor

The selective degradation of protein aggregates by macroautophagy.

Genes annotated directly (2):
- atg5 (autophagy-associated protein Atg5): involved in, IBA
- atg4 (Atg8 deconjugator Atg4): involved in, IBA

Identifier: GO:0035973
Parent terms: is a macroautophagy
